Phenotype: fruitless expressing neuron
Species: Drosophila melanogaster
Database: FlyBase phenotype annotations (phenotypic class, or the anatomical structure affected)
Description: Any neuron (FBbt:00005106) that expresses fru (FBgn0004652).
Identifier: FBbt:00016687
Synonyms: fru neuron
Parent terms: is a neuron
Child terms with annotated genes: adult fruitless aDT-e neuron (1); adult fruitless aDT-b neuron (1); adult fruitless aSP-a neuron (1); adult fruitless aSP-b neuron (1); adult fruitless aSP4 neuron (1); adult fruitless pMP-e neuron (1); adult fruitless vAB3 neuron (1); adult fruitless vPR6 neuron (1); adult olfactory receptor neuron Or67d (7); adult olfactory receptor neuron Or47b (11); adult fruitless aDT-a neuron (3); adult fruitless aSP-d neuron (1); adult fruitless pIP10 (male) neuron (1); adult fruitless dPR1 neuron (1); adult fruitless vPR1 neuron (1)

Genes whose perturbation gives this phenotype (1):
- robo1 (roundabout 1): robo1<Δ1> (adult stage, male, somatic clone) PMID:27265393

Further genes annotated to more specific terms (21):
acj6, Ance-3, CaMKI, D, ems, Fili, fru, ham, kug, lush, mbt, Or83c, Osi8, ppk23, psidin, rn, Sema1a, Snmp1, Toll-6, tra, tup
